microRNA set: NAD+-protein-arginine ADP-ribosyltransferase activity (GO:0106274)
Species: Mus musculus
Database: miEAA, GO Annotations indirect mature

microRNAs (2):
mmu-miR-1192, mmu-miR-495-3p
